Organism: Danio rerio
Source: Gene Ontology annotations
Aspect: molecular function
Evidence codes: IEA electronic annotation

Genes annotated directly (1):
- glulc: enables, IEA

GO term: glutamine synthetase activity
Catalysis of the reaction: ATP + L-glutamate + NH4+ = ADP + H+ + L-glutamine + phosphate.
Identifier: GO:0004356
Synonyms: glutamate-ammonia ligase activity
Parent terms: is a ammonia ligase activity
